Organism: Mus musculus
Source: miEAA, NPInter mature

microRNAs (5):
- mmu-miR-361-5p
- mmu-miR-196a-5p
- mmu-miR-196b-5p
- mmu-miR-186-5p
- mmu-miR-452-3p

microRNA set: NONMMUG012466
